Gene group: Glycoside hydrolase family 1
Species: Homo sapiens
Database: HGNC gene groups
Identifier: HGNC group 1652
Parent terms: subgroup of Glycoside hydrolase family

Members (5):
KL, KLB, GBA3, LCT, LCTL
